# mitotic spindle assembly checkpoint MAD1-MAD2 complex

Organism: Homo sapiens
Source: Gene Ontology annotations
Aspect: cellular component
Evidence codes: IEA electronic annotation; IPI physical interaction

A protein complex involved in the assembly of the mitotic checkpoint complex that in turn inhibits the anaphase promoting complex/cyclosome (APC/C). The MAD1 dimer recruits the open form of MAD2 (O-MAD2) turning it into the closed form (C-MAD2) upon binding. C-MAD2 inhibits CDC20, a member of the APC/C, upon release from the MAD1-MAD2 complex.

Genes annotated directly (2):
- MAD1L1 (mitotic arrest deficient 1 like 1): part of, IPI PMID:12006501; IEA
- MAD2L1 (mitotic arrest deficient 2 like 1): part of, IPI PMID:12006501; IEA

Identifier: GO:1990728
Synonyms: MAD1-MAD2 complex
Parent terms: is a protein-containing complex; part of cytoplasm
